Organism: Macaca mulatta
Source: Gene Ontology annotations
Aspect: biological process
Evidence codes: IBA biological aspect of ancestor; IEA electronic annotation; ISS sequence or structural similarity

Genes annotated directly (7):
- CCL3 (chemokine (C-C motif) ligand 3): involved in, ISS
- CXADR (CXADR Ig-like cell adhesion molecule): involved in, IEA; ISS
- CXCL8 (C-X-C motif chemokine ligand 8): involved in, IBA; IEA; ISS
- ITGB2 (integrin subunit beta 2): involved in, IEA; IBA
- JAML (junction adhesion molecule like): involved in, IEA; IBA
- PIKFYVE (phosphoinositide kinase, FYVE-type zinc finger containing): involved in, IEA; IBA
- PPIA (peptidylprolyl isomerase A): involved in, IEA; ISS

Genes annotated directly: involved in, IBA (11):
PPBP, PF4, CXCL10, LOC701946, CXCL9, CCL28, CXCR1, PF4V1, CCL27, CXCL13, TREM1

Genes annotated directly: involved in, IEA (10):
DPEP1, EDN3, SYK, PIK3CA, GPR35, CD300H, GBF1, CXCL17, EDN2, PPIB

Genes annotated directly: involved in, IBA; IEA (5):
- CXCL6 (C-X-C motif chemokine ligand 6)
- CXCR2 (C-X-C motif chemokine receptor 2)
- LGALS3 (galectin 3)
- S100A8 (S100 calcium binding protein A8)
- S100A9 (S100 calcium binding protein A9)

GO term: neutrophil chemotaxis
The directed movement of a neutrophil cell, the most numerous polymorphonuclear leukocyte found in the blood, in response to an external stimulus, usually an infection or wounding.
Identifier: GO:0030593
Parent terms: is a granulocyte chemotaxis; is a neutrophil migration
